Compound: CHEMBL323542
Species: Homo sapiens
Database: DSigDB
Evidence: ChEMBL activity

Targets (1):
- CYP1A2 (cytochrome P450 family 1 subfamily A member 2): AC50 2511.89 nM
